GO term: microvillar actin bundle assembly
Species: Gallus gallus
Database: Gene Ontology annotations
Description: Assembly of the parallel bundle of actin filaments at the core of a microvillus.
Identifier: GO:0030034
Parent terms: is a parallel actin filament bundle assembly; part of microvillus assembly
Aspect: biological process
Evidence codes: IBA biological aspect of ancestor; IEA electronic annotation

Genes annotated directly (1):
- ESPN (espin): involved in, IBA; IEA
